# SMAD1 (SMAD family member 1)

Organism: Homo sapiens
Source: ChEA3 tissue library, other lower GI
Content: genes co-expressed with the factor in samples of this tissue

Co-expressed genes (300):
ZNF518A, FAM91A1, HAPSTR1, ZNF512, CASP8AP2, ZNF550, PARG, SLC30A5, AC007326.1, YTHDF3, RP11-295P9.13, SCAMP1, AC007875.2, RP11-815J4.6, PARGP1, RPL23AP81, RP4-777O23.3, AC092835.2, ENPP7P8, ZNF761, CSNK1G1, NBPF1, RP11-726G1.1, MRPS31P4, TAS2R12P,
CTD-2116N17.1, MRPS31P5, LRRC8B, AC068279.3, AC009120.3, TMC3, CDH9, GPN1, RP11-611O2.3, LINC03124, MGAT2, SUGT1P1, GNRHR, BMS1P2, ANKRD18DP, SEPTIN14P19, BMS1P1, RP11-453E17.3, SMG1P6, RP11-496H1.1, MAL2, RPSAP41, CEP164P1, RP11-266K4.1, RP11-495P10.10,
ZNF267, DONSON, FAM91A3P, PLGLB2, RP1-152L7.5, CTD-2083E4.5, RP11-206L10.8, NFATC3, RRN3P2, FAM90A2P, LRRC37BP1, ZNF101P2, OR2C3, SMURF2P1, WEE2, RP11-119D9.4, RP11-848G14.2, RP11-15B24.5, CERS6, SCG3, RP11-146B14.1, MYOT, BX004987.1, RP11-50E11.2, RPL23AP17,
BEND3P1, CTC-459F4.6, RP11-55J15.2, PPP1R2, RP11-1305N21.3, PRIM2, MYO1H, NUTM2D, CC2D2B, NBPF3, RNY4P13, ALG1L2, EAF1, DEFB109A, METTL21EP, CD101, RP11-43F13.1, VDAC1P8, CCDC150P1, OVOS2P, RP11-275F13.3, RP11-23J9.7, CTD-2649C14.1, KHDRBS2, LDHAL6B,
CTC-527H23.1, TPTE2, CD99P1, LRRC37A6P, AF011889.5, CTD-2313N18.7, SMIM35, BP-2189O9.2, ZNF705EP, GXYLT1P4, AC098826.5, UHRF2P1, PRSS51, SEC22B, AC002429.5, AC007283.4, ZP3RP, SMURF2, UBE2L4, AC010547.9, KDM4E, DCP1A, DEFB109D, STAT4, ZNF337,
ENPP7P4, CHRNB2, NT5C1B, LRRC37A15P, ZFP90, COCH, RP11-550I24.3, LRRC7, RP11-128B16.5, RPL30P2, RP11-248C1.3, CR848007.2, CDRT15, RP11-553K23.2, CYP4F30P, RP11-504P24.3, AP1B1P1, RBBP4P2, RP11-303G3.6, ANKRD18CP, OR2A1, LINC00431, C3orf38, RP11-369J21.13, UBE2Q2P6,
RP11-497H16.7, PGBD4P3, AC144568.4, TTC6, FUT4, RP11-702H23.2, OOSP1, CSPG4P11, KRT18P31, CCDC196, ULK4P2, AC016582.2, OR5BK1P, RPS21P4, FAR2P4, ESRRAP2, AP002884.2, HMGN2P28, RP11-262H14.11, RP11-576N17.3, MRPL35P2, KIZ, GCOM1, C1QTNF9, RIOX1,
PHB1P12, KRT17P4, NLRP3P1, HCG27, FAM184B, RP11-83J16.3, ENPP7P2, BMS1, DEFB109B, RP11-62H7.3, RP11-382B18.5, RP11-403I13.4, GLYATL1P1, TRGV7, RP11-885B4.2, RP11-144C15.1, TSLP, MRPS6P2, SPTLC1P1, NR2E3, PTPRQ, XKR7, CTC-250P20.2, ZNF410, PTCHD3P1,
RP11-27I1.4, RP3-511B24.5, SUGT1P3, RP13-726E6.2, CTD-2547E10.6, ULK4P1, ZRANB1, STPG4, UOX, RPL23AP30, PARP4P3, OR52H2P, BMS1P3, DFFBP1, KRTAP5-11, BAALC, ZBTB32, IMPA1P1, AC130709.1, BP-2171C21.2, GOLGA8M, RP11-756A22.7, IFNWP19, CTXND1, GPR65,
STRIP1, RP11-403I13.9, UBE2L2, EIF4ENIF1, ACSM4, SEC16B, RP11-84A14.6, TTN, OR2A42, TCAF2P1, IL36RN, RP11-456N14.6, RP11-100G15.12, PKD1L3, OR56B4, RP11-141C7.2, SNX18P26, ADRB3, RBBP4P1, ENPP7P10, AC010642.2, RP11-23J9.6, RPL23AP18, OR5BT1P, KCNJ10,
SNX18P3, TRGV1, OR8T1P, RP5-875O13.7, ACKR5, GPR79P, PDZK1P1, CH17-478G19.2, OBI1, RP11-1280N14.3, TIRAP, GPR61, NBPF5P, RP11-586K12.13, RP5-1059H15.1, BMS1P7, ATXN3L, RP11-141C7.5, RP11-69H7.2, CCDC179, RP11-345F18.1, RP13-210D15.9, PCBP2P1, RP11-433C9.3, RP11-419C5.2,
RP11-64D22.5, RP11-236F9.2, SNRPCP4, RP5-937E21.8, RP11-723O4.3, TRGV3, AC007228.8, RP11-402G3.5, XX-FW81066F1.2, RP11-15B24.3, RP11-572F4.1, VENTXP6, FMO2, AGAP5, RPL23AP1, TMEM247, AC090958.5, MOXD2P, AKR1C8, CYP4F23P, PTMAP4, AC096579.13, RP11-440I14.4, KRT18P63, CRHBP
